Relations of Homo sapiens PRLR in MSigDB transcription factor motif sets, through Pathway Commons

PRLR has its expression controlled by CEBPB; ESRRA; VDR.